Organism: Homo sapiens
Source: ChEA3 tissue library, breast
Content: genes co-expressed with the factor in samples of this tissue

Co-expressed genes (300):
ZNF644, ETAA1, ZBTB1, MARCHF7, SERINC1, RANBP6, TRAPPC11, FNDC3A, SMARCAD1, BIVM-ERCC5, ZNF146, ZFX, FEM1B, RYK, ZNF510, SETX, RANBP2, ZNF770, ZNF322, ELMOD2, WDR48, ZNF112, TENT2, SMARCA5, CCNT2,
SOCS6, MATR3, MORC3, TRAPPC8, SF3B1, GABPA, LIG4, WASHC4, MIB1, TASOR, ZNF436, UBR1, FBXO30, EXOC1, TIPARP, ECPAS, LTN1, TBC1D23, SKIC3, PJA2, ITGAV, ZNF484, WDR47, ZMYM4, DDX3X,
EFCAB7, HDX, ZNF654, BLTP1, IQGAP1, PIKFYVE, FBXL3, EDEM3, DNAJB14, USP25, FBXO38, ZBTB6, BBS10, TRIP12, ATF2, MAP3K4, RAP2A, ZNF260, ZNF24, MAP3K7, ZC3H11A, DOP1A, SP3, MED23, RIC1,
UHRF2, ZBTB41, TOR1AIP1, TCF12, ZNF227, CREB1, AFF4, KIDINS220, FCHO2, SMAD5, RC3H2, STXBP5, RASA2, SCAF8, ATP11B, ZNF140, PIBF1, YTHDC2, TMX3, RNF146, ZNF449, ALS2, VCPIP1, UBA6, OBI1,
PIK3C2A, CEPT1, SLC71A1, RLIM, SPTLC1, TNKS, DMXL1, OSBPL8, KDM6A, ICE1, DNAJC3, SPIN1, DENND4C, ATR, DCUN1D4, HIPK3, HEATR5B, KLF12, ZNF184, SCARB2, RMP64, SLC25A46, PIK3R4, KDM4C, FBXO28,
CEP120, CSNK1G3, IVNS1ABP, ZNF304, ZNF658B, FHIP2A, GPBP1, ALCAM, YTHDF3, USO1, STAG1, ZNF658, ZNF420, MKLN1, DNAJC13, CCNT1, CRYBG3, UBE3A, TUT7, USP9X, ZNF518B, BMP2K, MANEA, GNPDA2, FNIP1,
EFR3A, EXOC6B, CUL3, GOPC, ZBTB33, WDFY1, WRN, COPS2, PKN2, PICALM, RNF19A, TRPC1, DNAJB4, DOCK1, CHM, UBE2D3, IFNGR1, ATP2C1, NAB1, IMPACT, RECQL, ERCC6L2, SCAMP1, ARHGAP12, UBR3,
TRAM1, RAPGEF2, PTAR1, MAP3K2, ZNF354C, ERBIN, TP53BP1, SPCS3, MEX3C, BCLAF1, MAN2A1, RLF, SS18, FBXL5, SOS2, PTPN13, MCL1, RCBTB1, MIER3, KIAA0232, PKD2, STT3B, CDC50A, QKI, ZFYVE9,
DIS3, GALNT1, ITGB1, NEK7, EXOC8, ZFYVE16, WTAP, PAFAH1B1, ZUP1, SOCS4, EIF2AK3, CTSO, C3orf38, KCTD9, AKAP11, C21orf91, SGK1, BLTP3B, SLC71A2, PPP1CB, PPP3CC, PGGT1B, TMED7, FASTKD2, BPNT2,
ARRDC3, EMB, SAMTOR, SPART, RNF13, FAM13B, VPS13C, AQR, SMC5, SLK, SLC35B3, WAPL, KIAA0753, NCK1, ZNF181, DESI2, HEATR1, TM9SF3, ZNF84, KIF5B, TMEM181, PDS5A, MACO1, GALNT11, FAN1,
PPP4R2, MAP4K3, SLC38A2, LMAN1, TSTD2, RBM27, PHF3, CDK17, ZZZ3, STRN, TRMT13, RIMKLB, ZMYM1, SAMD8, RBM12, USP34, NEK11, LRRC40, UBQLN1, FMNL2, GLS, CUL5, TIA1, WDFY3, ZNF627,
RELCH, ST13, UBE2Q2, BNIP2, ZNF518A, LAMTOR3, SLC30A9, LATS1, HNRNPDL, CHSY1, PPWD1, CNOT8, CAMSAP2, BMPR2, RP11-488L18.4, CD164, PANK3, HNRNPU, HS2ST1, CAPZA1, NBAS, RPRD1A, DCAF6, ATAD1, CDK14

Transcription factor: ZNF189 (zinc finger protein 189)
